SGMS2
Homo sapiens, miEAA, NPInter mature

microRNAs (30):
- hsa-miR-544a
- hsa-miR-31-3p
- hsa-miR-103a-2-5p
- hsa-miR-576-3p
- hsa-miR-483-3p
- hsa-miR-33a-3p
- hsa-miR-3065-3p
- hsa-miR-577
- hsa-miR-4310
- hsa-miR-3164
- hsa-miR-2054
- hsa-miR-380-3p
- hsa-miR-627-5p
- hsa-miR-3143
- hsa-miR-625-3p
- hsa-miR-186-3p
- hsa-miR-203a-3p
- hsa-miR-217-5p
- hsa-miR-448
- hsa-miR-148b-3p
- hsa-miR-1305
- hsa-miR-615-3p
- hsa-miR-182-3p
- hsa-miR-142-3p
- hsa-miR-107
- hsa-miR-4266
- hsa-miR-513b-5p
- hsa-miR-548d-3p
- hsa-miR-153-3p
- hsa-miR-379-3p
